BEST2 (Homo sapiens): relations recorded in MSigDB transcription factor motif sets

BEST2 has its expression controlled by FOXO4; HAND1; KAT2B; REPIN1; TCF3.